pre-mRNA intronic binding
Xenopus laevis, Gene Ontology annotations

Binding to an intronic sequence of a pre-messenger RNA (pre-mRNA).

Identifier: GO:0097157
Synonyms: pre-messenger RNA intronic binding; pre-mRNA intron binding
Parent terms: is a pre-mRNA binding
Aspect: molecular function
Evidence codes: ISS sequence or structural similarity

Genes annotated directly (2):
- rbm24.L (RNA binding motif protein 24 L homeolog): enables, ISS
- rbm24.S (RNA binding motif protein 24 S homeolog): enables, ISS
